# RUFINAMIDE

Organism: Homo sapiens
Source: Harmonizome dataset DGIdb Drug Targets 2026
Set type: drug
Association: protein-drug associations by data aggregation and curation
Measurement: association by data aggregation

Genes (12):
XK, SCN7A, SCN11A, SCN3A, SCN4A, SCN2A, SCN8A, SCN1A, SCN10A, SCN9A, SCN5A, CBX1

Link: https://dgidb.org/results?searchType=drug&searchTerms=RUFINAMIDE
